Organism: Homo sapiens
Source: Probes & Drugs

Targets (7):
- GAA (alpha glucosidase): biochemical pActivity 5.15
- HPGD (15-hydroxyprostaglandin dehydrogenase): biochemical pActivity 4.5
- HSD17B10 (hydroxysteroid 17-beta dehydrogenase 10): biochemical pActivity 4.5
- KMT2A (lysine methyltransferase 2A): biochemical pActivity 5.05
- AMPC: biochemical pActivity 5.3
- MEN1 (menin 1): biochemical pActivity 5.05
- NPC1 (NPC intracellular cholesterol transporter 1): biochemical pActivity 5.5

Compound: PD230421
